Organism: Bos taurus
Source: Gene Ontology annotations
Aspect: molecular function
Evidence codes: IBA biological aspect of ancestor; IEA electronic annotation; IMP mutant phenotype; ISS sequence or structural similarity

Genes annotated directly (2):
- IGF2R: enables, IMP (occurs in mammary gland) PMID:2967174; IBA; IEA
- IGF1R: enables, IMP (occurs in mammary gland) PMID:2967174; ISS

Genes annotated directly: enables, IEA (9):
- IGFBP1
- IGFBP2
- IGFBP3
- IGFBP4
- IGFBP5
- IGFBP6
- IGFBP7
- IGFBPL1
- KAZALD1 (Kazal type serine peptidase inhibitor domain 1)

GO term: insulin-like growth factor binding
Binding to an insulin-like growth factor, any member of a group of polypeptides that are structurally homologous to insulin and share many of its biological activities, but are immunologically distinct from it.
Identifier: GO:0005520
Synonyms: IGF binding
Parent terms: is a growth factor binding
Child terms with annotated genes: insulin-like growth factor I binding (6); insulin-like growth factor II binding (6)
